# leukotriene-A4 hydrolase activity

Organism: Homo sapiens
Source: Gene Ontology annotations
Aspect: molecular function
Evidence codes: EXP inferred from experiment; IBA biological aspect of ancestor; IDA direct assay; IEA electronic annotation; TAS traceable author statement

Catalysis of the reaction: H2O + leukotriene A(4) = leukotriene B(4).

Genes annotated directly (1):
- LTA4H (leukotriene A4 hydrolase): enables, EXP PMID:11675384; EXP PMID:11917124; EXP PMID:12207002; IDA PMID:15078870; 10 more

Identifier: GO:0004463
Parent terms: is a ether hydrolase activity
